Gene list: Factor X deficiency
Species: Homo sapiens
Database: Enrichr library Rare Diseases AutoRIF Gene Lists
Set type: genes associated with a disease
Resource: https://amp.pharm.mssm.edu/geneshot/

Genes (45):
- MCF2L (MCF.2 cell line derived transforming sequence like)
- ACE (angiotensin I converting enzyme)
- C3 (complement C3)
- TTPA (alpha tocopherol transfer protein)
- FRG2 (FSHD region gene 2)
- LAMP1 (lysosome associated membrane protein 1)
- ATP11A (ATPase phospholipid transporting 11A)
- EGF (epidermal growth factor)
- FRG1 (FSHD region gene 1)
- BLM (BLM RecQ like helicase)
- EFNB2 (ephrin B2)
- ARC (activity regulated cytoskeleton associated protein)
- NOTO (notochord homeobox)
- WASL (WASP like actin nucleation promoting factor)
- GAA (alpha glucosidase)
- GAN (gigaxonin)
- TG (thyroglobulin)
- AGA (aspartylglucosaminidase)
- SERPINA5 (serpin family A member 5)
- MARCO (macrophage receptor with collagenous structure)
- TFPI (tissue factor pathway inhibitor)
- INS (insulin)
- PROZ (protein Z, vitamin K dependent plasma glycoprotein)
- CUL4A (cullin 4A)
- RELA (RELA proto-oncogene, NF-kB subunit)
- PCID2 (PCI domain containing 2)
- TF (transferrin)
- F7 (coagulation factor VII)
- ERCC5 (ERCC excision repair 5, endonuclease)
- SRI (sorcin)
- APP (amyloid beta precursor protein)
- F10 (coagulation factor X)
- EGFR (epidermal growth factor receptor)
- HDC (histidine decarboxylase)
- GLA (galactosidase alpha)
- CHUK (component of inhibitor of nuclear factor kappa B kinase complex)
- CLC (Charcot-Leyden crystal galectin)
- INA (internexin neuronal intermediate filament protein alpha)
- AGT (angiotensinogen)
- FAP (fibroblast activation protein alpha)
- TGFB1 (transforming growth factor beta 1)
- CA2 (carbonic anhydrase 2)
- RHO (rhodopsin)
- SCT (secretin)
- TLE5 (TLE family member 5, transcriptional modulator)
